dTDP-glucose 4,6-dehydratase activity
Xenopus laevis, Gene Ontology annotations

Catalysis of the reaction: dTDP-glucose = dTDP-4-dehydro-6-deoxy-alpha-D-glucose + H2O.

Identifier: GO:0008460
Parent terms: is a hydro-lyase activity
Aspect: molecular function
Evidence codes: IEA electronic annotation

Genes annotated directly (1):
- tgds.S (TDP-glucose 4,6-dehydratase S homeolog): enables, IEA
